Organism: Homo sapiens
Source: DoRothEA, low-confidence levels D and E
Confidence scale: A (highest, curated) to E (lowest, predicted from motifs or co-expression)

Confidence E, positive mode of regulation (412):
CCL28, GSTZ1, OCLN, RBM20, DUSP15, CCNI2, GPT2, TTC22, DSP, SDC1, MVK, KRT5, EPN3, ESPN, RIPK4, KRT15, EFNA4, CRB3, IRF5, JPH1, FRAT1, SPINT2, CEBPA, JAML, TM7SF2,
CXADR, SLC46A2, GPR157, ACP3, MAP7, TMPRSS2, BIK, NHLH2, BBOX1, NECTIN1, OVOL2, ZNF440, SPN, ADCK2, LY86, HLA-DMB, PLA2G4D, TMEM131L, IQANK1, SEMA4A, BARX2, FAT2, LFNG, INAVA, KIF13B,
PPP2R2C, PPP1R14D, FOLR1, RASAL1, SERPINB5, PAPSS1, MGST2, TMEM139, OVOL1, SMPD3, GSTO2, SPTBN2, TMEM63C, COL9A2, PAK1, BCL11B, RAB25, CDS1, C2orf72, PKP3, SDR16C5, FHDC1, SEZ6L2, ZNF726, REEP4,
GGACT, KLK13, ARHGEF5, ZNF821, CTSV, TOP6BL, TMEM40, GIPR, AKAP3, IL22RA1, PDIK1L, SACK1F, CYP3A4, CALML4, ZDHHC3, RAP1GAP, NEBL, STOM, BICDL1, CDCP1, PTK6, RNF128, HSBP1L1, PLEKHA7, ARHGAP30,
SRGAP3, STXBP2, FRMD4B, NIPSNAP1, SNORC, B3GNT8, TRIM14, ERBB2, MARVELD2, TMEM184A, SOWAHB, TMEM86A, GGT6, TCHP, HOOK1, SHROOM3, ITM2C, TMPRSS13, SPPL3, RAB11FIP4, HOMER2, NHERF1, PRRG4, C6orf132, SYK,
TP63, TBC1D10C, LCN12, EPS8L1, PCLO, CKMT1B, CDH1, DMRTA1, CHAD, PSD4, HHLA2, SYTL1, SULT1E1, EDARADD, ACRBP, OCIAD2, ASCL2, RNF43, LILRA1, KCNQ1, ILDR1, TRPV6, PTK2B, HSD11B2, MYH14,
CD24, RHBDL2, STRBP, NPAS1, ERICH5, MKRN2OS, PGAP4, NECTIN4, GRAMD1C, NIPAL1, SERINC2, ZBED2, PKP1, TRIM29, SC5D, RBBP8NL, LARGE2, MISP3, FAM110A, IRX5, SHTN1, JUP, SCNN1A, CROT, LRATD1,
PKIB, IRF6, NKPD1, BCL7A, RHOV, DACT2, RAC2, DEGS2, RNASET2, SH2D4A, SLC30A2, LIMK2, FBXL16, TMEM254, GPR137B, BSPRY, A2ML1, CYP2J2, PGAP2, RASSF5, MAPK13, B3GALT5, GLOD4, F2RL1, ALDH5A1,
GAPT, FUT2, STAP2, RMI1, SDSL, CTNNBIP1, KLK1, EXPH5, THEM5, SPTSSB, SLC44A3, RNPEP, ZDHHC12, EPHA1, SLC9A7, PRSS8, CNNM4, PLCH2, LAD1, B4GALNT3, SEMA4G, PANK1, BCL2L10, TINCR, SACK1H,
CDHR1, ZNF185, TMEM80, FNTB, ACTN1, SGPL1, FBP1, FAAH2, PLLP, AHCYL2, LTB, SYT17, SLC39A2, DTNB, TMEM63B, SOX21, RALGPS2, PFKL, GJB3, RASSF10, WNT4, IRX3, RAPGEFL1, CBX4, GMNN,
SYNM, HMGB3, CLDN7, TTC9, CYP3A5, RASEF, BRI3BP, FAM167A, CRACDL, FOXN1, GPRIN2, RNF141, CLCN3, GID8, PTPN6, SGPP2, NCMAP, GRB7, RASSF6, SHROOM2, TPRN, LIPM, TRPV4, HSD17B8, FRAT2,
DAPP1, DAPL1, PODXL2, PPFIBP2, CD300LF, ELMO3, KLF5, TMEM79, BLNK, IL17RE, RASSF7, TMEM178B, CEP85, DOP1B, SLC16A5, MFSD2A, SLC22A23, ESRP1, ZYG11A, PROM2, DDR1, ANXA8L1, CABLES1, SMARCD2, TGFA,
MEAK7, NDFIP2, RAB27B, MAGIX, GRAMD2A, ZNF296, PLD1, VAMP8, ARHGEF16, CAMSAP3, CRYBG1, MYB, USP43, KLHL32, ARFGEF3, NHSL3, SH3RF2, SAMD10, DNAH3, ARHGAP27, CELSR1, POF1B, GRN, TESMIN, MST1R,
CGN, CHP2, OAS1, DEF6, DOLPP1, C1orf210, FMO5, MGME1, WWC1, MS4A14, SYTL5, LMO7, CHMP4C, SORL1, GRHL2, FERMT1, CYP2S1, SLC43A2, HES2, WNT10A, S100A14, MYO5B, PDCD4, OTULINL, ESRP2,
LST1, PFKFB2, TMEM52, IL18, BNIPL, SEMA4D, ZNF711, KCNC3, SPINT1, TYSND1, SBK1, DNAL4, GM2A, RAB26, GNMT, TET3, NUAK2, TRMT2B, GATM, ABO, F11R, ELAPOR1, TKFC, BCL11A, SAMD13,
ANO9, SAPCD2, LYPD6B, DUOX1, ERBB3, ACSF2, TMEM9B, RPS6KA1, SULT2B1, LPAR5, CDC42BPG, VAV3, C1orf116, SRD5A1, SH3BP1, RORC, ELF3, SLC7A7, CDCA7L, SLC25A10, EVPL, IFNLR1, EPCAM, KRT78, IP6K2,
NUP210, ERMP1, PRKCZ, ABTB3, DAPK1, QPRT, ST14, ZDHHC13, LIMD2, KLHDC7A, LTB4R2, SLC12A8

Transcription factor: MYCL (MYCL proto-oncogene, bHLH transcription factor)
